Aphidius gifuensis: curated Gene Ontology annotations
Source: UniProt-GOA
Evidence codes: TAS traceable author statement

extracellular region (cellular component, GO:0005576)
- HCN44_007678 (Insecticidal toxin Vn1): located in, TAS PMID:39601069

toxin activity (molecular function, GO:0090729)
- HCN44_007678: enables, TAS PMID:39601069
